# regulation of D-glucose import across plasma membrane

Organism: Bos taurus
Source: Gene Ontology annotations
Aspect: biological process
Evidence codes: IEA electronic annotation

Any process that modulates the frequency, rate or extent of the import of the hexose monosaccharide glucose into a cell.

Genes annotated directly (1):
- C1QTNF12 (C1q and TNF related 12): involved in, IEA

Further genes annotated to more specific terms (18):
- ADIPOQ (adiponectin, C1Q and collagen domain containing)
- AKT1 (AKT serine/threonine kinase 1)
- APPL2 (adaptor protein, phosphotyrosine interacting with PH domain and leucine zipper 2)
- CREBL2 (cAMP responsive element binding protein like 2)
- ERFE (erythroferrone)
- FGF19 (fibroblast growth factor 19)
- FGF21 (fibroblast growth factor 21)
- GRB10 (growth factor receptor bound protein 10)
- IGF1 (insulin like growth factor 1)
- IRS1 (insulin receptor substrate 1)
- IRS2 (insulin receptor substrate 2)
- LEP (leptin)
- NFE2L2 (NFE2 like bZIP transcription factor 2)
- PID1 (phosphotyrosine interaction domain containing 1)
- PIK3R1 (phosphoinositide-3-kinase regulatory subunit 1)
- POU4F2 (POU class 4 homeobox 2)
- PRKCI (protein kinase C iota)
- PTH (parathyroid hormone)

Identifier: GO:0046324
Synonyms: regulation of glucose import; regulation of glucose uptake
Parent terms: is a regulation of D-glucose transmembrane transport
Regulates: regulates D-glucose import across plasma membrane
Child terms with annotated genes: negative regulation of D-glucose import across plasma membrane (4); positive regulation of D-glucose import across plasma membrane (15)
